Organism: Homo sapiens
Source: Harmonizome dataset HMDB Metabolites of Enzymes
Set type: metabolite
Association: protein-metabolite associations by manual literature curation
Measurement: association by literature curation

Genes (120):
PDZD8 VAV2 PLCB2 DGKZ SGMS1 ARHGAP45 ROCK1 ROCK2 DGKG PLEKHM1 DGKK RASGRP2 CDC42BPG PLCH1 DGAT2 DGAT2L6 MOGAT2 AGK PGS1 GAL3ST1 PCYT1A PRKD3 RASGRP1 UNC13B PLCG1
CDC42BPB DGKD STAC2 SNTG1 CDC42BPA PLPP3 PRKD2 PLPP2 MYO9B TNS2 LPL PNPLA3 PNLIPRP1 RASGRP3 LIPE PNLIP DGKE BRAF VAV1 RACGAP1 LIPF LIPG CDIPT PRKCZ PNLIPRP2
CDS2 PNPLA4 DGAT1 ARAF PLCZ1 PRKCG ARHGAP29 CHN1 PLCH2 DAGLB MOGAT1 ARHGEF2 KSR1 CIT SGMS2 STAC PNLIPRP3 RAPGEF2 CDS1 PITPNM1 PRKCB PLCG2 MOGAT3 DEF8 DGKA
LIPC AKAP13 PLCB3 UNC13A PRKCE RAF1 RASSF1 UNC13C TRPC6 CEL DGKI PRKCD PNPLA2 KSR2 CHN2 DGKQ PRKCH RASGRP4 PLCB1 PRKCQ RASSF5 DGKH PRKD1 GMIP PRKCI
PLCE1 VAV3 PLCD4 STAC3 ARHGEF28 PLEKHM3 PLCB4 MYO9A TRPC3 PLEKHM1P1 PLCD3 AWAT1 DGKB PLPP1 TRPC7 PRKCA CHPT1 PLCD1 AWAT2 DAGLA

Gene list: DG(18:2(9Z,12Z)/18:3(6Z,9Z,12Z)/0:0)
Link: http://www.hmdb.ca/metabolites/HMDB07249
